Organism: Homo sapiens
Source: Human Reference Atlas ASCT+B tables
Organ: allen brain
References: Bakken, Trygve E et al. 2021. “Comparative Cellular Analysis of Motor Cortex in Human, Marmoset and Mouse.” Nature 598 (7879): 111–19. https://doi.org/10.1038/s41586-021-03465-8.; https://doi.org/10.1038/s41586-021-03465-8

Gene markers (3):
SPHKAP, CALB1, TMEM132C

Cell type: Inh L1-2 SST CCNJL, allen brain
Located in: Primary motor cortex
